# negative regulation of inositol phosphate biosynthetic process

Organism: Macaca mulatta
Source: Gene Ontology annotations
Aspect: biological process
Evidence codes: IEA electronic annotation

Any process that decreases the rate, frequency or extent of inositol phosphate biosynthesis. Inositol phosphate biosynthetic processes are the chemical reactions and pathways resulting in the formation of an inositol phosphate, 1,2,3,4,5,6-cyclohexanehexol, with one or more phosphate groups attached.

Genes annotated directly (1):
- PLEK (pleckstrin): involved in, IEA

Identifier: GO:0010920
Synonyms: negative regulation of inositol phosphate biosynthesis
Parent terms: is a negative regulation of phosphorus metabolic process; is a regulation of inositol phosphate biosynthetic process; is a negative regulation of carbohydrate metabolic process; is a negative regulation of alcohol biosynthetic process
Regulates: negatively regulates inositol phosphate biosynthetic process
